# steroid Delta-isomerase activity

Organism: Canis lupus familiaris
Source: Gene Ontology annotations
Aspect: molecular function
Evidence codes: IEA electronic annotation

Catalysis of the reaction: a 3-oxo-delta(5)-steroid = a 3-oxo-delta(4)-steroid.

Genes annotated directly (2):
- EBP (EBP cholestenol delta-isomerase): enables, IEA
- HSD3B2 (hydroxy-delta-5-steroid dehydrogenase, 3 beta- and steroid delta-isomerase 2): enables, IEA

Identifier: GO:0004769
Synonyms: steroid D-isomerase activity
Parent terms: is a intramolecular oxidoreductase activity, transposing C=C bonds
